# folic acid receptor activity

Organism: Xenopus tropicalis
Source: Gene Ontology annotations
Aspect: molecular function
Evidence codes: IBA biological aspect of ancestor

Combining selectively with extracellular folic acid and delivering it into the cell via endocytosis.

Genes annotated directly (1):
- folr1 (folate receptor alpha): enables, IBA

Identifier: GO:0061714
Synonyms: folate receptor activity
Parent terms: is a cargo receptor activity
